Organism: Homo sapiens
Source: Rat Genome Database disease ontology annotations
Evidence codes: IAGP association of genotype and phenotype

Genes annotated directly (1):
- WBP11 (WW domain binding protein 11): IAGP from ClinVar; IAGP from OMIM; IAGP from ClinVar PMID:25741868

Disease: VERTEBRAL, CARDIAC, TRACHEOESOPHAGEAL, RENAL, AND LIMB DEFECTS
This is a syndrome characterized by anomalies of the vertebrae, heart, trachea, esophagus, kidneys, and limbs.
Identifier: DOID:9008737
Synonyms: VCTERL; VCTERL SYNDROME; WBP11 SPLICEOSOMOPATHY
Parent terms: is a Multiple Abnormalities
